Organism: Homo sapiens
Source: Harmonizome dataset COMPARTMENTS Experimental Protein Localization Evidence Scores (part 2 of 2)
Set type: cellular component
Association: protein-cellular component associations by integrating evidence from experimental studies
Measurement: association by data aggregation

Genes, continued:
PTBP2, MYG1, PIK3R3, RBKS, NCAM1, TICAM1, CGN, SLC71A2, REEP4, CECR2, SREK1IP1, ARL6IP6, ARL6IP5, ARL6IP4, FER, SEC31A, UBOX5, PDGFA, SQLE, SPTLC2, SPTLC1, DGAT1, GATAD2B, NDUFAF4, SZT2,
CHAF1B, TIMM50, SYTL5, SYTL4, SYTL3, SYTL2, MTRR, IFT38, IL10RB, MSL3, DNAJB2, ECD, IPPK, CIB2, CIB1, CELSR2, LRRC39, MFN1, SVIL, FLCN, THEM6, PTPN6, PTPN4, C10orf90, AGBL5,
AGBL3, EVI5L, PSMA1, SLC7A6OS, GUCD1, ENKD1, AGPAT5, AGPAT4, AGPAT2, FOXO3, ANGEL1, OSTF1, UBR3, UBR1, UBR5, UBR4, CCNC, CCNH, CCNK, NCKAP5, NCKAP1, CDC25B, CDC25A, LRIG2, LRIG1,
A1CF, CLPTM1L, PIAS4, PIF1, SDHA, SMG7, SMG6, SMG8, GRWD1, SLC66A2, IFNE, GMIP, CAPZB, AHSA2P, TOMM5, GLMN, GSTO2, GSTO1, TTC33, TTC32, TTC31, SKIC3, TTC36, TTC38, GEMIN8,
GEMIN5, KRABD3, MLKL, KIF18A, KIF18B, EIF3J, EIF3L, EIF3M, EIF3A, EIF3B, NOL11, BARD1, UBTD1, TUBD1, SDSL, DBF4B, DNAJB9, DNAJB6, RNF141, RNF145, RNF146, NENF, SAE1, PPP1R3B, NTAN1,
INPP5B, INPP5J, MSANTD2, VPS37C, VPS37A, HOMEZ, CASK, ADAM23, ADAM22, CBR3, ANXA5, ANXA4, MEST, SASS6, CPT2, PYGB, PFAS, PMS1, PMS2, OSER1, SLC19A2, MED12L, NXF1, FAF1, PGM1,
PGM3, CDC20, LIN54, PPP1R12A, PPP1R12B, MAP3K21, TAS2R42, KCTD3, KCTD6, KCTD4, PXN, USPL1, UPF3A, UAP1L1, ZFYVE16, MMP16, MMP10, ZC2HC1A, MMACHC, TCN2, SCLT1, CPOX, ALG14, RIOK3, RIOK1,
PFN1, IL32, IL33, HMBOX1, COX14, ERAP1, RIGI, DDX59, DDX52, DDX50, DDX51, DDX55, GATB, EGLN1, DNAH6, DNAH5, GPR17, HSD17B10, FAAP100, C17orf75, GNB5, CKAP2L, CDCP1, GTF2A1, IL18BP,
RPE, CSTF3, BPTF, SOX30, CLNK, CDC14B, CDC14A, SS18L2, UCHL3, ZNF404, ZNF407, ZNF408, PRELID1, FAM171B, PPP6R2, PPP6R3, PPP6R1, FLNC, SETD1A, SETD1B, SIAE, LANCL2, LRMDA, HNRNPH3, DPH6,
DCAF13, DCAF10, DCAF16, PAPSS1, TRMT10C, SLC35E1, UROS, HMMR, RPRD2, KLHL20, KLHL23, PSMD9, POLI, GGH, CHRDL2, C2CD2L, CDC23, SGMS1, PRC1, LMCD1, ZNF641, GTPBP10, AFG2B, ZNF394, ZNF395,
ZNF397, POPDC3, SPIN4, SPIN3, IFT57, DDAH1, CRELD1, ARL4C, GLE1, JAM3, GALNT6, KIF17, NLRP2, PSEN2, WDR26, WDR25, KIF1B, ZFP30, PGGHG, CRYBG2, LOXL2, SPATC1L, LAS1L, SLC25A22, SLC25A26,
SLC25A24, SLC25A25, COPB1, COPB2, POGLUT3, ABHD18, CFAP299, HPF1, PSTPIP2, POFUT1, SNX17, SNX16, SNX15, SNX14, SNX11, SNX19, ICAM5, CTDSPL, SMTN, TMEM87B, ZNF619, MAP4K1, MAP4K3, MAP4K5, NRG2,
EIF4EBP2, NUMB, PSAT1, SLFN5, RBM15B, PXK, SPINT1, KHK, MSRB1, NXN, EPSTI1, OTX1, ZFC3H1, STAG2, STAG1, STN1, EEF1B2, BRAP, LCA5L, NELFB, IRX1, CLEC2D, IQSEC1, GPRASP2, APOA1,
XPO1, XPO6, XPOT, GIT1, GIT2, SPARC, DBNDD2, DBNDD1, NFRKB, BMERB1, OPHN1, SLIT2, LYPD6, QTRT2, TBL2, PDE8B, DBT, ASTE1, MED1, MED4, CCDC90B, TCF4, TCF3, PPP5C, MDN1,
AMPD3, AMPD2, UTP18, TET1, RUSF1, TEDC2, TMEM52B, PRDX6, PRDX5, PITX1, AXIN1, CSTB, CD38, ZFR, R3HDM1, ACADS, SEC16A, ACADL, SUCO, NFE2, ZC2HC1C, AMIGO3, FAM199X, ADAMTS10, PLCE1,
DEF8, GALT, GALE, ALDH1A3, CD22, EYA4, EYA3, EYA2, MAFK, IGFN1, CTIF, GPRC5B, RHOA, KMT5C, SMC4, OGFOD1, OGFOD3, ZNF480, ZNF484, ZNF487, TRAF1, TRAF2, TRAF3, TRAF5, TRAF6,
ESD, METTL16, METTL14, RIOK2, NPR2, TMEM184B, TMEM184C, POLR1B, POLR1C, POLR1D, POLE2, HOXB9, HOXB6, DYRK2, NR2F1, ELL3, ELL2, EIF2S1, EIF2S2, TMEM222, DCTPP1, DHRS7, DHRS4, DHRS1, NABP2,
DHRSX, TPO, SNAI1, OSBPL11, CFAP68, EN1, ENG, FBRS, FAM81A, SET, SUGP2, COL25A1, ELMOD3, FEM1B, METTL21A, PFKFB2, PPP4R1, TMED10, LTBR, MAP3K8, MAP3K9, MAP3K2, MAP3K3, MAP3K1, MAP3K7,
MAP3K4, SMCO4, SETD9, SETD2, SETD6, PSRC1, PRSS21, ABRACL, FLACC1, WAC, MAST2, WAS, GALK2, FARSB, FARSA, IL23A, TLN2, TLN1, STRN, NTMT1, SECISBP2, RNASEL, CCDC83, CCDC86, ZNF567,
ZNF566, FAM161B, STYXL1, TOP2B, TOP2A, FGF5, FGF3, FGF2, CMSS1, OLFML2A, SDC1, SDC2, SDC4, SGCG, SGCB, SNRNP70, XYLB, DGKZ, IDH3G, DGKH, DGKI, DGKD, DGKE, ZNF169, TXNDC15,
TXNDC16, ZNF160, IQCB1, LHX1, VEGFA, RHEB, EMC8, EMC3, COL2A1, ARID5A, AARS2, MEAK7, EXOC3, EXOC1, EXOC6, EXOC8, ANK2, CENPF, CENPE, SSH1, CENPV, CENPU, CENPT, MIF4GD, TRIB2,
TRIB3, DHX30, DHX34, DHX37, CABIN1, ZNF768, MYO9B, EZH1, EZH2, RAVER2, BOLA1, NDUFB5, NDUFB4, STAP1, ANKRD45, ANKRD44, MRRF, PHB1, KANSL3, KANSL1, SENP7, RBM39, MDFI, CARD19, ZNF30,
SHOC1, SH3GL1, ITPRIPL2, UPP2, CYBRD1, SPAG1, SLC2A10, POFUT4, GAD1, MTHFD2L, DNHD1, ARHGEF28, P4HTM, DSCAM, UBASH3B, SPRING1, C12orf43, NOPCHAP1, TDO2, IL18R1, CFAP58, CFAP54, CFAP53, MANF, CBL,
PRDM1, NPDC1, HIC1, RXRA, ABCA7, NBEAL1, HARBI1, EFNB2, ZC4H2, TSNAX, VLDLR, FTSJ3, FTSJ1, DERL1, DERL2, TIMM29, BRME1, FBN2, ZBTB26, MIR3124, GMPPA, RAD50, ILRUN, RNF38, INTS1,
MYL5, XTBD1, NCEH1, MPP1, MPP7, PALS1, MPP4, MYLK, PPRC1, FNDC3A, FNDC3B, CORO2A, CCDC138, STK33, STK36, PHF5A, DNAAF5, CLEC16A, PLXNA1, PBDC1, ASNS, MAP2K3, MAP2K2, MAP2K1, MAP2K6,
MAP2K5, BORA, CSNK2A1, KDM5A, DEMA1, IFT122, ETV3, ETV7, ETV6, IKZF5, WIZ, BRPF3, BRPF1, LUZP6, SPR, SPN, SP4, ATP2A1, FBXL17, FAM169A, SDK1, SDK2, THSD4, RETREG3, RETREG2,
RNF114, MTCL1, SPHK1, PRELID2, BEGAIN, XPA, ATG4C, ATG4A, HMG20A, DPYSL3, RSPH1, DENND4C, ITGB1BP2, RAC1, GARIN1B, GARIN1A, UXT, CLCN7, CLCN6, DNAJA2, DNAJA3, DNAJA1, DNAJA4, UTRN, CYREN,
MRPL23, MRPL22, RNF130, RAPH1, RNF138, GID4, TSHZ3, GID8, MYO1D, MYO1C, ANAPC13, BCR, CTPS2, CEP57, NEMF, LGALS3, NMB, TRNT1, MYO10, LPGAT1, ILKAP, TAX1BP1, ZFAND6, ZFAND5, ZFAND3,
ZFAND1, LGTN, SLC39A13, SLC39A10, SLC39A14, EIF1AD, SMAD4, EVI5, MICAL2, BMP6, MTURN, TERF2, RASSF8, RASSF1, RASSF3, RASSF4, CHD3, CHD2, CHD4, CAP1, TTC5, TTC4, TTC3, CAPS, CAPG,
MPG, PRDM10, QRSL1, CYRIB, RMI1, CORO6, REPIN1, KLHDC8B, IL6ST, SBF2, DBN1, LMBRD2, PSTK, PHPT1, NOVA1, CFAP263, PPP1R7, CAMSAP2, PPP1R2, ACAT2, TPCN2, CMTR2, SLC37A3, CDK19, SLC37A4,
CDK12, CDK17, CDK14, BFSP2, BFSP1, FAM216A, MMP24, B3GNT5, TSFM, DAAM2, YIF1A, MRPS34, TBC1D5, CNOT6L, FAXC, CSKMT, PTK6, PRKAA1, ITGB3BP, ATG16L2, DDX23, DDX20, ZNF155, RAB3IP, TRUB1,
TRUB2, PARD6B, MTNAP1, NCBP3, STOML2, STOML1, TIMM8A, NT5C, NT5E, INSYN1, CCDC32, TMEM200C, LBX2, GNAL, GET3, FST, METTL25B, PLEKHM3, GPRIN1, SLC44A2, MSI2, MSI1, ENGASE, C1D, COQ9,
C1R, COQ3, TPX2, WWC3, GPR107, SMDT1, RNF8, RNF7, RNF5, LRRC63, SIRAL2, SIRAL1, ACTR6, ACTR2, ARRDC1-AS1, RAPGEFL1, KHDRBS2, CBY2, WNT8A, HIPK3, HIPK1, LEMD2, LARP1, LARP6, LARP7,
CDKN1B, CDKN1A, TMEM123, SLC35B4, PELP1, ZC3H7A, S100A3, S100A2, LONRF3, LONRF1, SINHCAF, ANKRD11, ADAT1, TUSC2, URB2, SEC24C, SEC24B, COPZ1, RUVBL2, NUDCD2, NUDCD3, NUDCD1, GMNN, ZNF341, ZNF346,
NUDT13, NUDT17, NUDT18, NUDT19, STX8, IFI6, STX3, STX2, STX5, STX6, RPS3A, LGI2, DRG2, LRSAM1, PHYKPL, GNPTG, TBC1D22A, TMEM143, KIF2C, KIF2B, ENSA, BRCA1, KIF24, KIF23, KIF22,
TASOR, TASOR2, CCDC38, CCDC34, PDZK1, GTPBP3, TIPIN, PLK1, C8orf74, KLHL28, PCGF1, PCGF3, MAGED2, ATP8B2, ATP8B1, STC1, ZBTB38, ZBTB33, ZBTB37, SMC1A, TRIM41, NRDC, AURKAIP1, PFDN1, PFDN2,
PFDN5, MTHFS, DDOST, MCOLN1, RTN4R, MON2, HMGN5, HMGN2, EFTUD2, ERLIN1, NUDT16L1, ACT, CPSF7, MAD1L1, TTLL5, TTLL4, TTLL9, HYCC1, HYCC2, NOA1, CCNE1, GCC2, TBC1D8B, DAB2IP, PSME3IP1,
TRDN, MCC, FERMT1, ZNF354A, DNAJB11, SAXO6, MDM2, WDR90, SGO1, BMAL2, CD68, SHCBP1, C14orf39, NOC4L, PKN2, CSNK1D, ISCU, EHBP1L1, GLIS3, DCP1B, USP13, SMIM7, UQCC5, SMIM8, SREBF2,
SREBF1, OXCT1, ZNF320, MTA3, SLC28A3, GPR183, DIMT1, POLR3GL, PARP12, PARP10, PARP11, ZNF451, WSB1, MOGAT3, RPS6KA1, RPS6KA4, RPS6KA5, FTCD, GANAB, SPNS1, ACTL7A, HEXD, ERMARD, CA13, CA11,
RAB23, RAB25, RAB26, UBA7, PPP2R3A, NQO2, ARRDC2, KIAA0930, RABGAP1L, ELK3, ELK1, ELK4, CEP97, TRAF3IP2, C1orf21, TMEM214, COX10, TMEM218, UQCC6, ALCAM, FBXW9, FBXW4, FBXW7, YKT6, TJP2,
TJP1, RHPN2, TUB, TOR1A, TOR1B, CHCHD1, INIP, PNKP, PNKD, KAT5, KAT7, PNRC1, GAPDH, RPUSD1, ZFAT, ZNF613, ZNF614, SLC3A2, CAMK1D, TRMO, RDH14, C2orf80, ASPRV1, NALCN, ZSCAN25,
TDRD5, WDR55, WDR54, MBTPS2, EIF4G3, WDR59, MACIR, MFSD6, USP54, USP53, ZNF518B, TGFBRAP1, B3GALNT2, TACC2, JDP2, ZNF557, ZNF551, ADRM1, RPL26L1, RPL38, RPL36, RPL34, ATF5, ATF4, ATF3,
PLPP2, BUB1B, CTTNBP2, PPWD1, MDFIC, STK4, SNRNP25, ANKS6, SENP8, SENP6, SENP2, SENP1, BHLHE40, GFPT1, ECHDC3, SLC2A13, SARS1, HERPUD1, TRA2A, BRMS1L, DNTTIP1, TSC22D2, MYORG, CD2BP2, KATNA1,
ADAMTSL1, ADAMTSL4, HSBP1L1, CA9, KNSTRN, IRS1, AMD1, FGFR4, FGFR2, DCTD, THRSP, GCKR, UBE2H, UBE2K, NAA15, NAA10, UBE2F, UBE2Z, UBE2S, UBE2T, LIPT2, HDHD2, PDE3A, NDUFA8, BIRC3,
EIF6, ANKRD16, ANKRD17, ANKRD12, ANKRD10, MEA1, CRY2, SUSD1, HAUS7, HAUS2, TNFAIP6, TNFAIP3, DTX3L, SDCBP, LMBR1, ANKRD34C, CSE1L, MARCKSL1, UNC45A, UNC45B, VPS8, ARHGEF11, ARHGEF12, ARHGEF17, ARHGEF18,
GPLD1, SLC39A1, SCAF1, RBM7, RBM3, CAD, COA5, COA4, COA6, COA1, ARSF, ARSA, CA6, UFC1, CYLD, ACP7, ZNF184, ZNF181, ZNF180, ZNF189, MOAP1, ZNF236, ZNF235, TRAM2, TGFB1,
MTERF3, MTERF4, VAMP4, VAMP7, VAMP8, TGFBI, VRK1, VRK2, CRYL1, NR2C2, FAM184A, HSPH1, SLC23A3, GIMAP8, MYOM3, FBXO5, FBXO7, FBXO8, MYEF2, DNAJC1, CORO1C, WASF2, MIDN, HECTD2, HECTD4,
LZTFL1, RALGAPA2, KCNMB3, PNCK, NPRL3, NPRL2, SIRT2, SIRT1, SIRT7, SIRT5, KDM6A, NAGK, PGAP3, MFAP3, MFAP1, OFD1, HBS1L, GYPA, GYPC, SNAP25, SNAP23, LITAF, SNAP29, SFXN5, SFXN2,
SFXN1, CCT3, CCT4, CCT5, STAG3, SWI5, ASPA, CIITA, ASPN, ASPH, LDLRAP1, ATN1, LRRC2, TOB1, TNIP2, LBP, LBR, ACIN1, TSEN15, SNX3, SNX7, SNX5, ORAI3, FABP7, FABP4,
FABP5, FANCD2, NEU3, MED15, MED16, MED18, HMGA1, SLC30A5, SLC30A7, SLC30A6, EML1, CNN3, CHAC1, XKR9, EIF5B, SH3BGRL2, COPRS, FNDC7, OLFM2, DRAM2, RPL13A, BCL7C, BCL7B, APEX1, KMT2A,
CLEC11A, RPP38, RO60, TCHHL1, NNT, RPP30, FDPS, DENND5B, DENND5A, TNC, ARMC6, LRG1, PML, ARMC1, MRM1, MLST8, CEP152, CHGA, MSN, CEP20, SIGLEC8, NCBP1, NCBP2, PROCA1, NT5DC3,
CBLB, ZNF44, PNISR, LILRB5, PPTC7, NOL8, NOL6, OLIG2, OLIG3, CDC42, YLPM1, PRL, C6orf52, DLD, NUDT1, NUDT2, COL16A1, LARS1, MEF2B, MEF2A, LCORL, RPLP0, CFAP20, SLC16A3, SLC16A2,
ARHGAP33, ARHGAP39, TAOK3, TTN, SLC15A1, SLC15A4, SLBP, HIF1A, ABCF3, ABCF2, PJA1, PRKAB2, PRKAB1, PAX8, LRCH4, LRCH1, LRCH2, MBD3L1, PDE7B, ZNF106, RALGAPA1, LRRC37B, RCSD1, TMEM266, PEX19,
PEX10, PEX14, CALN1, CBARP, C19orf25, PLEKHJ1, CRMP1, RNF41, DCUN1D1, DCUN1D2, DCUN1D3, DCUN1D5, IL17RD, IL17RA, AVEN, TES, RPS19BP1, ALS2, LRRC57, LRRC58, CCDC146, CCDC149, CCDC148, MT-ATP8, FAM3A,
OSBPL8, OSBPL9, OSBPL2, OSBPL3, OSBPL7, ERMP1, CCBE1, LMO7, ATPAF2, ATPAF1, LARS2, ZNF75A, PSMC1, PSMC3, PSMC4, PSMC5, MARCHF1, CDKN2B, WT1, HCCS, RIPOR1, ACCS, EHHADH, FREM2, PID1,
GSKIP, TIAM2, GFOD2, GFOD1, KATNAL1, ATG10, ATG13, ATG14, FRMD8, VSTM2L, FRMD1, GLCE, GSTM2, GSTM3, RCHY1, CPT1A, TPST1, MCM5, DUSP14, DUSP16, DUSP10, MCM9, SQSTM1, EPC2, IFT25,
CFAP276, DRC2, CCDC61, CCDC62, CCDC68, SH2D5, APLF, SLC25A42, SLC25A43, SLC25A45, SLC25A48, OTULINL, ANKEF1, PDZD8, UST, CABLES2, PACS1, SBNO2, SBNO1, RNF166, RNF169, ZBTB40, ZBTB41, ZBTB43, ZBTB44,
ZBTB45, ZBTB48, TREX1, FDXR, MRPL55, MRPL51, MRPL52, MRPL53, DRC9, IQCE, IQCH, WDTC1, FDX1, DSTYK, NF1, ATXN7, ATXN1, STRIP2, LASP1, MICALL1, PEAR1, MREG, EBAG9, EEFSEC, SCARB2,
NIBAN1, MYBPC1, SPRY4, SLIRP, DYNC1H1, CCNB3, TPD52, ARMH1, GBF1, BICC1, DDT, LAMC2, LAMC1, RWDD4, PCBD1, RIMBP2, MTSS2, MDH1, PDRG1, EMC10, CASP4, CASP3, CASP9, DOLPP1, AKT1,
KRT23, KRT20, KRT24, PNMA1, SRP19, ASPM, NCF2, UNC13B, OSGIN2, OSGIN1, C17orf58, MAP7D3, MAP7D2, MAP7D1, CRACDL, IFNAR1, IRAK1, IRAK4, SMARCD1, CEP295, ACVR1C, SERPINE1, SOX17, PDLIM4, PDLIM5,
MCCC2, ZDHHC1, TNK2, ZDHHC5, ZDHHC9, TTC39A, HES6, CAPNS1, CDC123, DYNC2I1, GPR156, GPR158, RPTOR, PPFIA3, SLC25A3, KPNB1, RTN2, RTN3, IER5, SLU7, ZNF462, CYB561D2, HUWE1, PKP3, PKP2,
PKP1, BUD23, ANTKMT, TMT1B, EYS, MIR4273, ELMO3, MBLAC2, ATXN7L3, ATXN7L2, RAB13, RAB1A, RAB1B, BORCS7, CATSPERQ, TMEM245, LSM7, LSM1, DCBLD2, TPBG, MYRF, MIIP, PCDHB4, INSM2, RPAP1,
NAXE, TMTC3, TMTC1, OCEL1, GAL, GAK, SUV39H2, CPNE3, SCO2, NDST2, ZNF668, ZNF669, GFRA3, ADAMTS15, SLMAP, LNX2, IFT74, SNX9, SYDE1, MCEE, PDIA6, PDIA5, PDIA4, TSGA10, TSG101,
ATE1, C4orf46, NICOL1, FGL1, FGL2, CXXC5, MAGEA1, HOMER1, FIP1L1, HOMER2, THAP2, THAP3, THAP5, THAP6, THAP7, C3orf52, TRIM11, SCMH1, EPS8L1, EPS8L2, CROCC, LACC1, TXNDC9, TXNDC2, TENT5A,
PRMT9, PRMT7, TMEM176A, CD207, UMPS, DHDH, DHX57, BLOC1S4, NUP50, GCDH, PRICKLE1, PRICKLE2, PRICKLE3, PRICKLE4, CCNJL, SLC16A14, VEZT, HAVCR2, CREBL2, PLIN3, SMAP1, SMAP2, CYTIP, TMEM120B, THAP10,
NEK11, TYW2, FLYWCH2, ANKRD27, ANKRD24, TRIM33, TRIM35, ADM, KALRN, JUNB, JUND, MOCS2, TANGO6, ATP5MJ, ASPDH, PTX3, ADISSP, N4BP1, N4BP2, HEATR4, HEATR3, HEATR1, FUCA2, IKBKB, IKBKE,
DYRK1A, IMPA1, PLAGL2, METRNL, SLC46A3, SERPINA10, H1-10, SDR9C7, H1-0, FIGNL1, COBL, PNPT1, ALOX12, INPPL1, ALKBH4, COQ8B, ADCK5, ADCK2, ADCK1, LMAN1, PRPF39, ZNF207, ZNF205, IDH2, SIK1,
SIK3, SIK2, DUS3L, QARS, RAB9A, CUTC, ADGRE5, IFITM1, ATP11B, COQ10B, TRO, SLC26A6, POM121C, LRRC8D, LRRC8A, SACK1H, BMF, NPM3, NEK1, TMEM25, AP5S1, GIP, SCGN, BNIPL, PAICS,
VWA5B2, VTA1, PUS7L, BNIP2, NAB1, AKAP13, AKAP10, SKIDA1, WDR83, WDR89, JAG2, JAG1, AJUBA, USP28, DEPDC1B, USP21, USP20, ADAMTS6, CCSER2, ARHGEF3, CDH1, CDH3, RFESD, C1orf52, C1orf50,
PGBD1, ECSIT, JTB, SUPT6H, DOP1A, ZNF500, ZNF503, NUAK1, NUAK2, FGD4, FGD1, FGD3, KEAP1, TSLIG1, POLA2, POLA1, FBRSL1, MEGF9, MEGF6, ARK2N, ZBTB5, ZBTB4, CARD10, CARD17P, GLCCI1,
SLC6A1, SLC6A9, SLC6A8, FMNL2, FMNL3, MAPRE3, MAPRE2, NR1H4, OBI1, MED28, MED21, MED20, MED27, SEPTIN5, SEPTIN7, SEPTIN3, TRIAP1, PARP8, PARP2, MPST, ALDH7A1, YES1, STAM2, ZCCHC9, ZCCHC2,
RENBP, ARID3A, NECAB2, NECAB1, RAE1, NELL2, BTN3A3, ZNF740, ZNF749, YTHDC1, YTHDC2, GCLM, GRHL1, GCLC, WIPI2, PKDCC, NYAP2, ATP6V1D, ATP6V1F, ATP6V1A, DTL, ATP6V1H, RAP1GDS1, IL11RA, RBM11,
RBM19, SUCLA2, RELL1, ZNF18, ZNF16, RRN3, NFE2L2, H2BW2, P3H1, ARAP2, STK17B, ZC3H11A, CYB5R2, CYB5R1, TGFBR3, MLLT10, BCAR1, BCAR3, CD99, CYB5R5, C6orf62, SOX2, SOX4, LURAP1L, INHBB,
MIMS1, MIMS2, OSBPL1A, CRTC1, CRTC3, SDHAF3, SDHAF4, SMARCAD1, PRTFDC1, NUSAP1, PCOLCE2, AACS, NR1H3, BAZ1B, ABCC8, ABCC9, ABCC4, ZZEF1, PTMS, BTN3A1, DNM2, MRPL58, ZNF282, ZNF281, RCOR3,
TIMM23, ELF1, ELF2, ELF4, MICOS13, SLFN11, CFL2, SLFN13, PLEKHG2, RNF14, RNF17, RNF10, CAMK1, CAMK4, STK40, COL4A1, HLCS, COX4I1, CCDC117, MCM10, SIX4, SIX1, UQCRC2, UQCRC1, RETSAT,
GGCT, KDM3B, EIF2B4, EIF2B5, EIF2B1, MAB21L4, IFT140, TMEM144, TMEM141, RTKN2, FAM32A, ZMAT1, ZMAT2, ZMAT5, TARS1, PSMA6, MBNL1, MBNL3, MYCBP, HABP4, NDRG1, NDRG2, NDRG3, NDRG4, SRSF5,
SRSF4, SRSF1, SRSF3, SRSF9, CISD2, CLNS1A, ZNF580, ZNF582, ZNF589, ZER1, FHIP2A, SRC, ZNF329, SRM, EIF2AK1, EIF2AK2, TIMCC, TIMM17B, PIGB, PIGG, PIGL, PIGN, PIGO, NEMP1, PIGQ,
PIGR, PIGX, NTRK2, NTRK3, SAP18, ATG2A, NHP2, TPRKB, TMA7, TALDO1, CRY1, MLH1, WEE2, AKAP5, AKAP7, EIF2A, CETN3, PCLO, UCK1, PHRF1, FSIP1, DNAJC5, DNAJC6, DNAJC7, DNAJC3,
SORT1, RNF157, SPAG16, SPAG17, PMPCA, NEO1, P2RY2, GUK1, MTCL3, TCP11L1, TCP11L2, ANGPT4, TAOK2, SLC22A14, NSMCE1, SERGEF, ARHGDIB, TOP1MT, TANC1, CES1, CES2, SAC3D1, RAET1E, ERBB2, ERBB3,
SMPDL3B, SELENOS, SMPDL3A, TRANK1, PKNOX1, PKNOX2, MED13L, VPS45, VPS41, BCAP29, GMEB2, RRP36, SZRD1, BLMH, KLF17, GBE1, NDUFS2, NDUFS3, NDUFS4, NDUFS8, ZRANB1, ATP9A, CLTC, PCOLCE, NKX3-2,
CPNE5, DNMT3B, SNRPC, ZDHHC17, ZDHHC16, ZDHHC13, NCAN, ESPL1, DDX49, ZNF174, ZNF175, DDX43, PTER, DDX47, DDX46, PTEN, ELAVL1, LSM14B, SPSB3, HINT2, HINT3, PLEKHO2, E2F4, ZDBF2, SNORA25,
IZUMO4, CTBS, ARFGAP3, RMC1, IFI27L2, ZNF436, RALGDS, TM6SF1, ACTL8, TXLNA, FEZ1, FEZ2, IL12RB2, ATP6AP1, ATP6AP2, ACOT8, ACOT9, ACOT7, RBBP9, RBBP8, RBM34, RBBP5, RBBP4, NARS1, GSPT2,
GSPT1, MIER2, TENT4A, TENT4B, LRBA, TOLLIP, PPP2R5C, LCMT1, HYI, MPRIP, THUMPD1, THUMPD3, CHORDC1, PXDNL, AFDN, MLLT1, MLLT3, SYNJ1, IL15RA, LYRM7, OAS1, CCDC81, UBAP2, CDC6, CDC7,
DDX60L, TMEM98, TMEM97, KLHL38, PEX3, PEX5, PEX6, GNAI2, ACHE, POMK, RPS11, PLCXD2, TSSC4, EIPR1, RRAGA, RRAGC, RRAGB, PTPRF, PTPRC, PTPRA, DNAAF19, IFT27, IFT22, RNASEH1, DMP1,
RC3H2, IFIT1, ZFP28, WDR35, DYNC2I2, EIF4A3, EIF4A2, KCNC4, GIGYF1, GIGYF2, TLE1, ABITRAM, AUNIP, TFPT, TFPI, CARINH, RIMOC1, FAAP20, BRD10, LTBP1, CRAT, LRWD1, MBD1, MBD3, REXO2,
REXO4, SLC25A12, CCDC12, ZNF280D, STAR, COX6B2, CLDN2, IRF3, IRF1, IRF8, SNX20, SNX27, RUNDC1, DDX19A, TRIM68, UNG, TRIM65, TRIM66, TRIT1, NRF1, LCAT, ARAP1, ACMSD, RAB15, NXPE3,
DMTF1, TELO2, TNFRSF14, VIRMA, TNFRSF1A, HPRT1, CHRD, WASL, RHOBTB1, INO80E, INO80C, CXorf38, CCNG1, CCNG2, GCAT, PDE9A, DAO, DAP, LRP12, BICD2, BBS7, AGL, AGK, PIK3CA, PPP4C,
ZSWIM6, ZSWIM7, ZSWIM1, ZSWIM8, MAX, ERI3, HMCN1, BBLN, UTP23, CTH, VPS35L, ARF1, RAB11FIP3, RAB11FIP2, RAB11FIP1, RAB11FIP5, AASS, CD44, CD47, FAR2, PAK5, PAK2, PAK3, MFSD2A, NUBP2,
NUBP1, GAS1, GAS6, SH3PXD2B, LYSMD2, CHPF2, LYSMD1, SMARCA2, SMARCA4, FYN, PSAPL1, UNK, CUL9, CUL7, CUL1, CUL2, C11orf24, ICOSLG, ANXA11, MRPL4, MRPL2, MRPL3, MRPL1, MRPL9, RTKN,
CD79B, CBLN3, CERT1, GFUS, RPS6KC1, IDO1, CATSPER2, LRRC8C, SLF2, CIAPIN1, PA2G4, TMA16, NR1I3, ULBP2, ULBP3, UQCC1, UQCC3, UQCC2, HOXC8, HOXC5, RBMX2, POLR2G, POLR2C, POLR2B, POLR2I,
VBP1, ITFG2, TMEM230, PEX39, MSX1, SIN3B, SUMO1, TMCO6, MIB1, UACA, ZIC1, ING5, ING1, SGK1, ACP5, ACP1, TMEM17, ZNF638, PRSS12, MEX3B, UBLCP1, MTMR4, MTMR3, TACSTD2, FARP2,
FARP1, SNAP47, DEPDC1, DEPDC7, DEPDC5, SCYL3, STXBP1, STXBP3, STXBP5, STXBP4, ENY2, HAP1, ICE1, CDK1, CDK5, CDK6, CDK7, CDK9, HAPLN3, SUPT3H, PRKCI, PRKCD, PRKCZ, RER1, SGSM2,
MUL1, PPIL4, PPIL6, CCDC97, CCDC91, ZNF570, ZNF573, ZNF576, SETDB1, SETDB2, GPATCH8, RPL13, RPL18, PDZK1IP1, FAM162A, TOP3A, ILK, RABEP2, FLT3LG, FAM174A, RB1CC1, NSF, GPR180, CENPC, CENPB,
MCF2L2, GSE1, CGREF1, BRSK1, TLR4, PLEKHA4, PLEKHA6, TFE3, UBXN4, UBXN1, PLEKHA1, TFEC, BTBD8, BLTP1, ECI2, ECI1, RTF1, JAZF1, SYVN1, SSBP2, BCL10, ERRFI1, AMZ2, ZNF776, ZNF772,
ZNF773, L1CAM, SPRTN, GZMB, MYH11, PPP2R1A, LEF1, MTFMT, NAA38, ATAD2B, PGF, PDE1C, DYM, IVNS1ABP, SLC45A3, CBFB, CGNL1, EID2, SF3A2, TIFA, ZNF25, ZNF24, ZNF20, ZNF22, TMEM268,
SH3TC1, BBS10, RNPEP, RANBP9, CEMIP2, TSPO, ARNT, HDGFL3, PODXL, CAPRIN2, CCNT2, GAREM1, RUNX2, SLC9A1, ESR2, EARS2, TBX3, A2M, FAS, HNRNPA2B1, COG3, COG2, COG4, PCBP2, LZTS2,
NHSL1, COP1, TRMT6, TRMT5, TRMT1, SEMA3A, SEMA3C, DESI1, ZNF251, ZNF250, ZNF256, C1QTNF6, CREB3L4, PLPP6, RARS2, PRR11, PRR14, FAAP24, C19orf47, TIMM13, TIMM10, C6orf118, RNF25, RNF26, TAF8,
CNOT1, CNOT6, MYO6, EAPP, RASAL1, RASAL2, SLC12A6, SLC12A1, SLC12A8, LRRCC1, CCDC127, CCDC126, CCDC125, CCDC120, ITPRID1, STK24, TCF25, PRR4, KDM4A, CRACR2A, PSME1, TOPBP1, GRHPR, TAGLN2, ZMYND8,
NARS2, NUP58, NUP42, GMPS, MIS18BP1, NOP16, TIMM21, CDS1, CDS2, CDKN2C, THG1L, ZNF512B, FHIP1A, GSS, GSN, ATP2B1, ATP2B3, PPME1, CTNNBL1, HSF2BP, AASDHPPT, NFATC3, SORL1, POLD1, POLD2,
POLD3, DLC1, NUB1, ID2, ID3, ID1, GLI3, GLI1, ORC5, ORC2, ORC1, DMKN, C2CD2, OSGEP, BARX2, SH2B3, PLB1, SASH1, ALKBH5, CYB5B, ESRP2, CHLSN, ZMPSTE24, MRPL37, MRPL34,
MRPL38, THOC3, THOC2, THOC7, THOC6, THOC5, RNF103, RECQL5, RECQL4, GTSF1, GON7, NLK, NLN, PHLDB1, PHLDB3, MTMR11, MTMR10, BBX, ELOA, CEP57L1, POR, MON1B, RBM41, RBM42, RBM45,
PPM1F, PPM1E, PPM1D, PPM1B, PPM1L, CHEK1, GINS1, GINS4, ADPRM, ADI1, C9, C3, RMND5A, SH3D19, AP3B1, PPP1CB, ZYX, VSIG10, SANBR, HSDL2, SOCS5, SOCS4, SOCS7, SOCS6, ABHD15,
ABHD11, PTS, ARPC3, ARPC2, ERCC6L2, LAP3, RTL6, HIVEP1, HIVEP2, EOGT, STPG1, PGRMC2, PGRMC1, MINAR1, CMAS, SAMD12, SAMD10, TEX9, POLR1G, ARHGAP17, ARHGAP15, ARHGAP10, STARD7, ARHGAP18, PTRHD1,
BCDIN3D, TEDC1, HID1, TIMD4, DDX17, ZNF124, VWCE, ARFIP2, TRIP11, TRIP13, DNAL4, DNAL1, ARMC12, CSTF2T, MIGA1, MIGA2, GTF2E1, GTF2E2, PLEK2, DRC5, OXLD1, MSH2, MGLL, MSH6, COPA,
LRRC73, PNPLA7, PNPLA4, PNPLA8, C21orf91, PHTF2, PRKRIP1, CCDC102A, CCDC102B, LSG1, HNRNPLL, BRMS1, FOXK2, RFXANK, DPY19L3, PIM2, TMEM117, SLC35A5, SLC35A2, ASIC4, ABCB11, RBPMS, TOX4, TOX2, FYTTD1,
TNPO1, METTL1, METTL4, METTL5, HCFC2, HCFC1, ASZ1, MINDY1, MINDY2, PDPK1, ZNF688, ZNF687, IL16, NCAPD2, CCDC88C, ZNF358, SRGAP1, SRGAP2, DLK1, SMC3, SMC6, RCC1L, GRIPAP1, TTC7B, HNF1B,
HNF1A, ANKRD13D, PTK2B, MKLN1, TXNRD2, TXNRD3, DUSP18, CRYBG1, FAM107B, IQGAP1, IQGAP2, IQGAP3, ZG16B, POU2F3, POU2F1, RNF187, RNF181, RNF180, ZBTB20, ZBTB21, ZBTB25, CST3, SYT17, MBIP, STRN4,
MVB12A, COL13A1, AIMP2, CYCS, HSH2D, GPX1, INTS14, STAC2, TRMT11, ANAPC15, MYC, TRMT1L, AFG1L, SPC25, SPC24, METAP2, CCDC66, TBC1D8, TBC1D9, MRPS35, TBC1D2, MRPS31, HSPA12B, SNUPN, FRMD4A,
FRMD4B, LSM12, LSM10, LSM11, PRPF38A, ALDH9A1, GATA2, GATA3, CCND1, CCND2, TAF13, LAMA1, LAMA4, TAF1A, TRIOBP, DYNLRB1, ABR, TEP1, TEX261, TEX264, SAMD9L, VSIG4, SH3BP2, CYB5D2, MAPK7,
BCO2, PAF1, DTD1, AATF, LMTK1, GNB1L, MFSD8, ABHD14B, INTS6L, MAP6D1, MAGI1, NGEF, GPBP1L1, BST2, ARLN, SMTNL2, ZNF267, LY6K, TYW1, SPATA24, RUBCNL, CYC1, SCAMP4, TSPAN2, TSPAN6,
TSPAN8, TSPAN9, ZNF446, ZNF449, L3MBTL2, SERAC1, RASD2, AP1G1, BUD31, XKR4, FCMR, SCP2, HJURP, DOK1, DOK4, RAB3D, ARMC8, ARMC9, ARMC7, ODAD2, ARMC3, ACTL6A, RANGRF, HSPA4, CEP83,
TTK, SFT2D1, DAP3, TMEM192, FOXC1, SHROOM3, SHROOM2, MIOX, RPN1, RPN2, ASB3, ASB9, DMAC2, TMEM42, ZNF606, ZNF608, PIRT, GCK, GPCPD1, SEPHS2, PRELID3B, DLST, PAXX, SNAPIN, VASP,
PAPOLG, ZSCAN32, ZSCAN31, WDR62, ASRGL1, SKIC8, CFAP251, TONSL, KIF5B, IFNGR1, USP48, USP42, VAT1L, RPS7, VDAC3, VDAC2, VDAC1, MCM3AP, RPL28, RPL26, RPL21, RPL23, ATG5, ZUP1, MISO1,
C3orf38, ACYP1, ACYP2, ACSL4, ACSL5, TRIM38, AP1AR, NEDD4, NEURL4, DECR2, DECR1, COMMD9, COMMD2, ZMYM2, ZMYM4, ANO7, ANO1, ANO2, HIP1R, CHUK, ASH2L, RGMB, F11R, APOBEC3A, LPIN3,
LPIN1, SLC1A4, SLC1A1, SLC1A3, RSPH4A, MCUB, CCNL1, NOMO1, BAZ1A, ATRIP, GTF2IRD1, TBC1D30, TBC1D32, TRNAU1AP, TMEM126A, TMEM126B, TAF9B, SF3B5, SF3B4, RLIM, MCRIP1, EDRF1, ADD1, PKD2L2, CWC22,
C9orf40, CARNMT1, C9orf43, FMO3, CASZ1, JADE3, JADE2, JADE1, SHQ1, LSM3, KRT86, TSEN2, FAIM, STX10, STX17, STX16, MOSPD2, MOSPD1, PAN3, DPP8, DPP9, DPP7, HS1BP3, TMIGD1, STMN1,
DNAAF1, CEP164, BCAN, BCAM, CWF19L1, CWF19L2, DUSP8, DUSP6, RBL1, RBL2, HEY1, MTF1, TMLHE, SEMA4D, SP110, ACTA2, ZNF197, ZNF195, ZNF222, HOXC11, PLN, RTTN, OTUD4, HTRA2, UNC5CL,
PEA15, BNC2, BZW2, CRAMP1, RAD18, LINS1, TNNC1, LDB1, SPRY3, TRPC7, SEC62, HRNR, QTGAL, TPT1, FAM185A, MYH6, MYH7, MYH9, VGLL3, CADM4, VGLL4, MARF1, SATB2, CNNM3, CNNM4,
PIP5K1C, PIP5K1A, PHF12, GPR34, SUGT1, ZC3HAV1, RIPK4, SCEL, PTPDC1, NADK, PUS10, CTDSPL2, DIP2B, AHCYL1, AHCYL2, CAPN7, CAPN6, CAPN5, CAPN2, DLEU1, SEPTIN10, GRAMD2B, GRAMD2A, ZNF521, ZNF527,
ZNF526, ZNF524, ZNF529, C1GALT1, PIM1, GORAB, FKBP5, FKBP7, FKBP8, FKBP9, MAN2C1, LAT, TBCE, AK7, AK5, ETAA1, RCAN1, RCAN3, PARVA, BEND2, BEND3, GRAMD1A, YAP1, TUBGCP4, TUBGCP5,
KIF13A, TGDS, HPS4, HPS3, HPSE, ARID1B, YIPF1, YIPF3, YIPF2, YIPF4, YIPF6, SPTAN1, LRRC75A, YPEL5, MRTFA, SAPCD2, EIF4E, EIF4B, HAT1, RRS1, RPL10A, KY, USP4, USP5, KRABD5,
ZC3H7B, TGIF1, LINGO2, PRPSAP2, NIN, MYO5B, MYO5A, FAM13B, FAM13C, SPMAP2, DARS2, STAT4, STAT3, STAT2, BMPR1B, MT3, SUCLG2, ALDOC, TMOD3, ZNF79, ZNF71, ZNF77, ZNF74, LNPK, ELFN2,
FZR1, BET1L, BTBD9, BTBD6, NOM1, NFIB, ACAP3, SELENOT, ATRN, NFIC, SELENOM, SELENOK, SELP

Gene list: intracellular
The living contents of a cell; the matter contained within (but not including) the plasma membrane, usually taken to exclude large vacuoles and masses of secretory or ingested material. In eukaryotes it includes the nucleus and cytoplasm. (Gene Ontology, GO_0005622)
